TGF-beta-stimulated factor 1 (STK16)
Therapeutic Target Database, literature-reported target

Gene: STK16
Synonyms: hPSK; Tyrosine-protein kinase STK16; TSF1; TSF-1; Serine/threonine-protein kinase 16; Protein kinase PKL12; PKL12; Myristoylated and palmitoylated serine/threonine-protein kinase; MPSK1; MPSK
EC number: EC 2.7.11.1
Function: Membrane-associated protein kinase that phosphorylates on serine and threonine residues. In vitro substrates include DRG1, ENO1 and EIF4EBP1. Also autophosphorylates. May be involved in secretory vesicle trafficking or intracellular signaling. May have a role in regulating stromal-epithelial interactions that occur during ductal morphogenesis in the mammary gland. May be involved in TGF-beta signaling. Able to autophosphorylate on Tyr residue; it is however unclear whether it has tyrosine-protein kinase toward other proteins.

Drugs by highest clinical status
Investigative: PMID21123062C27 (inhibitor)
